GO term: glycine:sodium symporter activity
Species: Xenopus tropicalis
Database: Gene Ontology annotations
Description: Enables the transfer of a solute or solutes from one side of a membrane to the other according to the reaction: glycine(out) + Na+(out) = glycine(in) + Na+(in).
Identifier: GO:0015375
Parent terms: is a neutral L-amino acid:sodium symporter activity; is a organic acid:sodium symporter activity; is a glycine transmembrane transporter activity
Aspect: molecular function
Evidence codes: IBA biological aspect of ancestor

Genes annotated directly (1):
- slc6a5 (solute carrier family 6 member 5): enables, IBA
